Organism: Homo sapiens
Source: Harmonizome dataset GeneRIF Biological Term Annotations
Set type: biological term
Association: gene-biological term associations from literature-supported statements describing functions of genes
Measurement: association by literature curation

Genes (18):
- BMP4 (bone morphogenetic protein 4)
- CSDE1 (cold shock domain containing E1)
- CXCL12 (C-X-C motif chemokine ligand 12)
- EPCAM (epithelial cell adhesion molecule)
- GABPA (GA binding protein transcription factor subunit alpha)
- HINFP (histone H4 transcription factor)
- IKZF1 (IKAROS family zinc finger 1)
- KIR2DL4 (killer cell immunoglobulin like receptor, two Ig domains and long cytoplasmic tail 4)
- KLRK1 (killer cell lectin like receptor K1)
- NKAP (NFKB activating protein)
- NPAT (nuclear protein, coactivator of histone transcription)
- POU5F1 (POU class 5 homeobox 1)
- PYCARD (PYD and CARD domain containing)
- SPI1 (Spi-1 proto-oncogene)
- STAT3 (signal transducer and activator of transcription 3)
- TNFRSF9 (TNF receptor superfamily member 9)
- TREX1 (three prime repair exonuclease 1)
- WNT3A (Wnt family member 3A)

Set: competency
